EIF4A2 (Homo sapiens): relations recorded in curated interaction databases

EIF4A2 interacts with ACE2 (BioGRID) [PMID 36584595]; ACTB (IntAct) [PMID 15047060]; AGRN (BioGRID) [PMID 29872149]; AIMP1 (BioGRID) [PMID 26344197]; AKAP17A (IntAct/BioGRID) [PMID 17353931]; ALPI (IntAct/BioGRID) [PMID 17353931]; ALPL (IntAct) [PMID 17353931]; ANGEL1 (BioGRID) [PMID 24981860]; ANLN (BioGRID) [PMID 31586073]; ANXA1 (IntAct) [PMID 15047060]; ANXA2 (IntAct) [PMID 15047060]; ANXA6 (IntAct) [PMID 15047060]; APEX1 (BioGRID) [PMID 28986522]; ATP5F1A (IntAct) [PMID 15047060]; ATRX (IntAct/BioGRID) [PMID 17353931]; ATXN1 (IntAct) [PMID 32814053]; ATXN2 (BioGRID) [PMID 29395067]; BAG1 (BioGRID) [PMID 34428256]; BAG3 (BioGRID) [PMID 23824909]; BAP1 (BioGRID) [PMID 35446349]; BMI1 (IntAct) [PMID 34316702]; BRCA1 (BioGRID) [PMID 22990118]; CAPZB (BioGRID) [PMID 35271311]; CCNF (BioGRID) [PMID 33729478]; CD2BP2 (IntAct/BioGRID) [PMID 17353931].
EIF4A2 interacts with CD4 (IntAct/BioGRID) [PMID 15047060]; CD81 (BioGRID) [PMID 23463506]; CDC5L (IntAct/BioGRID) [PMID 20467437]; CDCA5 (BioGRID) [PMID 31010829]; CETN2 (BioGRID) [PMID 26344197]; CHMP4C (BioGRID) [PMID 31586073]; CIT (BioGRID) [PMID 31586073]; CLNS1A (IntAct/HPRD) [PMID 16169070]; CMBL (IntAct/BioGRID) [PMID 17353931]; CRY1 (BioGRID) [PMID 25756610]; CRY2 (BioGRID) [PMID 25756610]; CYLD (BioGRID) [PMID 27591049]; CYP51A1 (BioGRID) [PMID 35271311]; DDIT4L (IntAct) [PMID 32296183]; DDRGK1 (BioGRID) [PMID 32807901]; DDX24 (IntAct/BioGRID) [PMID 16169070, 35831314]; DDX39B (BioGRID) [PMID 22939629]; DDX3X (IntAct/BioGRID) [PMID 15047060, 17353931, 29395067]; DDX5 (IntAct) [PMID 15047060]; DDX6 (BioGRID) [PMID 35271311]; DHRS2 (IntAct) [PMID 15047060]; DNAH5 (IntAct) [PMID 17353931]; DPPA4 (IntAct/BioGRID) [PMID 25416956]; DRG1 (BioGRID) [PMID 35271311]; DUSP28 (BioGRID) [PMID 27432908].
EIF4A2 interacts with DYRK2 (IntAct) [PMID 32707033]; ECT2 (BioGRID) [PMID 22990118, 31586073]; EEF1B2 (IntAct) [PMID 15047060, 17353931]; EIF3A (IntAct/BioGRID) [PMID 17353931, 24981860, 29395067]; EIF3B (IntAct/BioGRID) [PMID 15047060, 24981860, 29395067]; EIF3C (IntAct/BioGRID) [PMID 15047060, 24981860, 29395067]; EIF3D (IntAct/BioGRID) [PMID 15047060, 17353931, 24981860]; EIF3E (IntAct/BioGRID) [PMID 15047060, 24981860, 29395067]; EIF3F (BioGRID) [PMID 19615732, 24981860, 29395067]; EIF3G (BioGRID) [PMID 24981860, 29395067, 35271311]; EIF3H (IntAct/BioGRID) [PMID 17353931, 19615732, 24981860, 29395067]; EIF3I (IntAct/BioGRID) [PMID 15047060, 24981860, 29395067]; EIF3K (IntAct/BioGRID) [PMID 15047060, 17353931, 24981860, 29395067]; EIF3L (IntAct/BioGRID) [PMID 17353931, 24981860, 29395067]; EIF3M (IntAct/BioGRID) [PMID 15047060, 17353931, 24981860, 29395067]; EIF4A1 (IntAct/BioGRID) [PMID 22939629, 26344197, 28514442, 29395067, 33961781]; EIF4A3 (BioGRID) [PMID 26344197]; EIF4B (BioGRID) [PMID 29395067]; EIF4E (IntAct/BioGRID) [PMID 17353931, 24981860, 29395067]; EIF4EBP1 (BioGRID) [PMID 24981860]; EIF4EBP2 (BioGRID) [PMID 24981860]; EIF4ENIF1 (BioGRID) [PMID 24981860]; EIF4G1 (IntAct/BioGRID/HPRD) [PMID 11408474, 17353931, 24248602, 24768540, 24981860, 26344197 and 1 more]; EIF4G2 (IntAct/BioGRID/HPRD) [PMID 11172724, 17353931, 29395067]; EIF4G3 (IntAct/BioGRID) [PMID 17353931, 22939629, 24981860, 29395067].
EIF4A2 interacts with ENO1 (IntAct) [PMID 15047060]; FARSB (IntAct) [PMID 15047060]; FBXO7 (BioGRID) [PMID 27503909]; FTCD (IntAct) [PMID 35914814]; GAPDH (IntAct) [PMID 15047060]; GIGYF2 (IntAct) [PMID 17353931]; GNAI2 (IntAct) [PMID 15047060]; GNG12 (IntAct) [PMID 17353931]; GOLGA2 (BioGRID) [PMID 21516116]; H2BC10 (IntAct) [PMID 15047060]; H2BC4 (IntAct) [PMID 15047060]; H2BC6 (IntAct) [PMID 15047060]; H2BC7 (IntAct) [PMID 15047060]; H2BC8 (IntAct) [PMID 15047060]; HECTD1 (BioGRID) [PMID 33711283]; HEXIM1 (BioGRID) [PMID 29845934]; HNRNPA1 (IntAct/BioGRID) [PMID 15047060, 25324306]; HNRNPA2B1 (IntAct) [PMID 15047060]; HNRNPD (IntAct) [PMID 15047060]; HNRNPH1 (IntAct) [PMID 15047060]; HNRNPUL2 (IntAct) [PMID 17353931]; HSP90AA1 (IntAct) [PMID 15047060]; HSP90AB1 (IntAct) [PMID 15047060]; HSPA8 (IntAct/BioGRID) [PMID 15047060, 32687490]; HSPB1 (IntAct/BioGRID) [PMID 25277244].
EIF4A2 interacts with HSPB2 (IntAct/BioGRID) [PMID 26465331]; HSPD1 (IntAct) [PMID 15047060]; HTT (IntAct) [PMID 32814053]; IBTK (IntAct/BioGRID) [PMID 17353931, 29395067]; IPO11 (IntAct/BioGRID) [PMID 25416956, 29395067]; ITFG1 (BioGRID) [PMID 25437307]; KIF14 (BioGRID) [PMID 31586073]; KIF20A (BioGRID) [PMID 31586073]; KIF23 (BioGRID) [PMID 31586073]; KPNB1 (IntAct) [PMID 15047060]; LAGE3 (BioGRID) [PMID 26344197]; LCK (IntAct) [PMID 15047060]; LINC01554 (BioGRID) [PMID 30809309]; LRPPRC (IntAct) [PMID 15047060]; LRRK2 (IntAct) [PMID 31046837]; MAPT (IntAct) [PMID 32812023, 35063084]; MCM2 (BioGRID) [PMID 25963833]; MCPH1 (BioGRID) [PMID 29150431]; MDFI (IntAct/BioGRID) [PMID 25416956]; MME (IntAct) [PMID 15047060]; MN1 (BioGRID) [PMID 31839203]; MYL12A (IntAct) [PMID 15047060]; MYL6 (IntAct) [PMID 15047060]; MYO1B (IntAct/BioGRID) [PMID 17353931]; MYO1C (IntAct) [PMID 17353931].
EIF4A2 interacts with NCL (IntAct) [PMID 15047060]; NEK2 (IntAct/BioGRID) [PMID 21900206]; NPM1 (IntAct/BioGRID) [PMID 15047060, 35271311]; NR2C2 (BioGRID) [PMID 30463901]; NR3C1 (IntAct) [PMID 20195357]; NUPR1 (BioGRID) [PMID 32780723]; OPTN (BioGRID) [PMID 33545068]; OTULIN (BioGRID) [PMID 37589075]; P4HB (IntAct/BioGRID) [PMID 17353931]; PABPC1 (IntAct/BioGRID) [PMID 17353931, 29395067]; PABPC4 (BioGRID) [PMID 29395067]; PCBP1 (BioGRID) [PMID 35102251]; PDCD4 (IntAct/BioGRID) [PMID 17353931, 25416956, 26344197, 29395067, 32296183]; PFDN1 (IntAct/BioGRID) [PMID 21900206]; PHB1 (IntAct) [PMID 15047060]; PIH1D2 (IntAct/BioGRID) [PMID 25416956, 31515488]; PLD2 (BioGRID) [PMID 35007762]; PLD3 (BioGRID) [PMID 35007762]; PLD4 (BioGRID) [PMID 35007762]; PLD5 (BioGRID) [PMID 35007762]; PLD6 (BioGRID) [PMID 35007762]; PPIA (BioGRID) [PMID 25678563]; PRC1 (BioGRID) [PMID 31586073]; PRKN (BioGRID) [PMID 35256949, 35509820]; PRNP (IntAct/BioGRID) [PMID 29791485].
EIF4A2 interacts with PRRC2A (BioGRID) [PMID 29395067]; PRRC2B (BioGRID) [PMID 29395067]; PRRC2C (BioGRID) [PMID 29395067]; PSPC1 (BioGRID) [PMID 35271311]; PTPRS (IntAct/BioGRID) [PMID 17353931]; RACK1 (IntAct) [PMID 15047060]; RAN (IntAct) [PMID 15047060]; RARA (BioGRID) [PMID 35271311]; RBM42 (BioGRID) [PMID 35271311]; RBM8A (BioGRID) [PMID 35271311]; RIPPLY3 (IntAct) [PMID 35914814]; RNF8 (BioGRID) [PMID 35831895]; RPAP2 (BioGRID) [PMID 17643375]; RPL11 (IntAct) [PMID 15047060]; RPL18 (IntAct) [PMID 15047060]; RPL22 (IntAct) [PMID 15047060]; RPL7 (IntAct) [PMID 15047060]; RPL7A (IntAct) [PMID 15047060]; RPLP0 (IntAct) [PMID 15047060]; RPLP1 (IntAct) [PMID 15047060]; RPS10 (IntAct) [PMID 15047060]; RPS11 (BioGRID) [PMID 35271311]; RPS12 (IntAct) [PMID 15047060]; RPS13 (IntAct) [PMID 15047060]; RPS16 (BioGRID) [PMID 35271311].
EIF4A2 interacts with RPS18 (IntAct) [PMID 15047060]; RPS19 (IntAct) [PMID 15047060]; RPS24 (IntAct) [PMID 15047060]; RPS29 (IntAct/BioGRID) [PMID 17353931]; RPS3A (IntAct) [PMID 15047060]; RPS4X (IntAct) [PMID 15047060]; RPS7 (IntAct) [PMID 15047060]; RPS8 (IntAct) [PMID 15047060]; RPS9 (IntAct) [PMID 15047060]; RPSA (IntAct/BioGRID) [PMID 15047060, 26344197]; RUNX1 (BioGRID) [PMID 28533407]; SH3GL3 (IntAct/BioGRID) [PMID 31980649]; SLC16A9 (IntAct/BioGRID) [PMID 25416956]; SMAD2 (IntAct) [PMID 20195357]; SMG1 (IntAct/BioGRID) [PMID 17353931, 29395067]; SPAG9 (IntAct/BioGRID) [PMID 17353931]; SPOP (BioGRID) [PMID 32905556]; SPRTN (BioGRID) [PMID 33567341]; SRP9 (BioGRID) [PMID 35271311]; SSRP1 (IntAct) [PMID 15047060]; SSX2IP (IntAct/BioGRID) [PMID 25416956]; SUMO2 (BioGRID) [PMID 32786267]; SUZ12 (BioGRID) [PMID 27634302]; TARS2 (IntAct) [PMID 17353931]; TDRD3 (BioGRID) [PMID 29395067].
EIF4A2 interacts with TEX101 (IntAct/BioGRID) [PMID 30097533]; TK1 (IntAct/BioGRID) [PMID 21900206]; TMPO (BioGRID) [PMID 28902428]; TNPO1 (IntAct) [PMID 15047060]; TOP1 (BioGRID) [PMID 35831314]; TOP3B (BioGRID) [PMID 29395067]; TPM3 (IntAct/BioGRID) [PMID 17353931]; TRIM25 (BioGRID) [PMID 29117863]; TRIM28 (BioGRID) [PMID 29955894]; TRIM31 (BioGRID) [PMID 34650049]; TRIM36 (IntAct/BioGRID) [PMID 25416956]; TRIM37 (BioGRID) [PMID 33194618]; TRIM39 (IntAct/BioGRID) [PMID 25416956, 31515488]; TRIM67 (BioGRID) [PMID 36215168]; TUBA1A (IntAct) [PMID 15047060]; TUBB (IntAct/BioGRID) [PMID 15047060, 34079125]; UBB (IntAct) [PMID 15047060]; UNK (BioGRID) [PMID 25737280]; UPF1 (BioGRID) [PMID 29395067]; USP10 (BioGRID) [PMID 29395067]; VAC14 (IntAct/BioGRID) [PMID 17353931]; VCP (BioGRID) [PMID 23383273]; VDAC1 (IntAct) [PMID 15047060]; VDAC2 (IntAct) [PMID 15047060]; VDAC3 (IntAct) [PMID 15047060].
EIF4A2 interacts with VIM (IntAct) [PMID 15047060]; YBX1 (IntAct) [PMID 15047060, 25497084]; YTHDF2 (BioGRID) [PMID 29395067]; ZNF620 (IntAct/BioGRID) [PMID 32296183].
EIF4A2 is in a complex with EIF4E (IntAct) [PMID 14681455, 17097148, 18651095, 19239892, 29169064]; EIF4G1 (IntAct) [PMID 14681455, 17097148, 18443631, 18651095, 19239892, 29169064]; EIF4G3 (IntAct) [PMID 14681455, 17097148, 18443631, 18651095, 19239892, 29169064].